RP11-384B12.3
Homo sapiens, miEAA, NPInter mature

microRNAs (4):
- hsa-miR-320b
- hsa-miR-320c
- hsa-miR-320d
- hsa-miR-4429
